Relations of Homo sapiens CHD6 in curated interaction databases, through Pathway Commons

CHD6 interacts with AIRE (BioGRID) [PMID 20085707]; ARAF (IntAct/BioGRID) [PMID 20936779]; ASF1A (BioGRID) [PMID 34079125]; ATXN1L (BioGRID) [PMID 16713569]; CDCA5 (IntAct/BioGRID) [PMID 26496610]; CENPA (BioGRID) [PMID 34079125]; CHD3 (BioGRID) [PMID 17027977]; COIL (BioGRID) [PMID 34079125]; CTNNB1 (BioGRID) [PMID 36473865]; DCAF12 (BioGRID) [PMID 37689310]; DCAF4 (BioGRID) [PMID 37689310]; DYNLL1 (IntAct) [PMID 17353931]; EGFR (BioGRID) [PMID 28065597]; ELK3 (IntAct/BioGRID) [PMID 35140242]; ESR1 (IntAct/BioGRID) [PMID 26487511, 31527615]; EZH2 (BioGRID) [PMID 27634302]; FBXW7 (BioGRID) [PMID 36473865]; FEV (IntAct/BioGRID) [PMID 35140242]; GATA2 (IntAct/BioGRID) [PMID 35140242]; GSK3B (BioGRID) [PMID 36473865]; GUSBP5 (BioGRID) [PMID 33961781]; H2BC10 (IntAct/BioGRID) [PMID 25281560]; H2BC4 (IntAct/BioGRID) [PMID 25281560]; H2BC6 (IntAct/BioGRID) [PMID 25281560]; H2BC7 (IntAct/BioGRID) [PMID 25281560].
CHD6 interacts with H2BC8 (IntAct/BioGRID) [PMID 25281560]; H3-4 (BioGRID) [PMID 20850016]; H3C1 (BioGRID) [PMID 36089195]; H3C10 (BioGRID) [PMID 36089195]; H3C11 (BioGRID) [PMID 36089195]; H3C12 (BioGRID) [PMID 36089195]; H3C2 (BioGRID) [PMID 36089195]; H3C3 (BioGRID) [PMID 36089195]; H3C4 (BioGRID) [PMID 36089195]; H3C6 (BioGRID) [PMID 36089195]; H3C7 (BioGRID) [PMID 36089195]; H3C8 (BioGRID) [PMID 36089195]; H4C1 (BioGRID) [PMID 30804502]; H4C11 (BioGRID) [PMID 30804502]; H4C12 (BioGRID) [PMID 30804502]; H4C13 (BioGRID) [PMID 30804502]; H4C14 (BioGRID) [PMID 30804502]; H4C15 (BioGRID) [PMID 30804502]; H4C16 (BioGRID) [PMID 30804502]; H4C2 (BioGRID) [PMID 30804502]; H4C3 (BioGRID) [PMID 30804502]; H4C4 (BioGRID) [PMID 30804502]; H4C5 (BioGRID) [PMID 30804502]; H4C6 (BioGRID) [PMID 30804502]; H4C8 (BioGRID) [PMID 30804502].
CHD6 interacts with H4C9 (BioGRID) [PMID 30804502]; HMGN2 (IntAct/BioGRID) [PMID 30021884]; HNRNPL (BioGRID) [PMID 28611215]; KDM1A (BioGRID) [PMID 34709266]; KEAP1 (BioGRID) [PMID 28416489]; KLF12 (IntAct/BioGRID) [PMID 35140242]; KLF3 (IntAct/BioGRID) [PMID 35140242]; LARP7 (BioGRID) [PMID 29845934]; NFE2L2 (HPRD) [PMID 16314513]; NR2C2 (BioGRID) [PMID 30463901]; NR3C1 (BioGRID) [PMID 31182584]; NUP43 (BioGRID) [PMID 37689310]; PARP1 (BioGRID) [PMID 34079125]; PAX6 (IntAct/BioGRID) [PMID 35140242]; PAX7 (IntAct/BioGRID) [PMID 35140242]; PHF21A (BioGRID) [PMID 34709266]; POLR1E (BioGRID) [PMID 34079125]; PSMD14 (BioGRID) [PMID 30745168]; RACGAP1 (IntAct/BioGRID) [PMID 26496610]; RBM11 (IntAct) [PMID 35914814]; RCOR1 (BioGRID) [PMID 34709266]; RNF113A (BioGRID) [PMID 35819319]; RNF123 (BioGRID) [PMID 29676528]; SEC16A (IntAct/BioGRID) [PMID 26496610]; SOX2 (IntAct/BioGRID) [PMID 23667531].
CHD6 interacts with SOX5 (IntAct/BioGRID) [PMID 35140242]; TCF4 (BioGRID) [PMID 36473865]; TENT4B (BioGRID) [PMID 26496610]; TIPARP (BioGRID) [PMID 35439318]; TLE2 (BioGRID) [PMID 37689310]; TLE3 (BioGRID) [PMID 37689310]; TLX2 (IntAct/BioGRID) [PMID 35140242]; TLX3 (IntAct/BioGRID) [PMID 35140242]; TOLLIP (IntAct/BioGRID) [PMID 20936779]; VIRMA (BioGRID) [PMID 29507755]; VSX1 (IntAct/BioGRID) [PMID 35140242]; ZCCHC10 (BioGRID) [PMID 33961781]; ZFYVE1 (BioGRID) [PMID 33499712]; ZFYVE9 (IntAct/BioGRID/HPRD) [PMID 15231748]; ZRANB1 (BioGRID) [PMID 35944360].